# Breast_Myoepithelial_Cells

Organism: Homo sapiens
Source: Harmonizome dataset Roadmap Epigenomics Cell and Tissue Gene Expression Profiles
Set type: cell type or tissue
Association: gene-cell type or tissue associations by differential expression of gene across cell types and tissues
Measurement: gene expression by RNA-seq

High expression (971):
ARL13B, CHIC2, TPRA1, SERTAD1, ANKLE2, MTHFD2L, STX5, CRY1, TBC1D9, RELB, TEX14, BRD2, DNTTIP2, CWC25, ZC3H12A, TGIF1, ZNF165, IFRD1, EGR2, IER5, HES1, ADM5, CTR9, PER2, DNAJB11,
TMED5, IER2, NFE2L2, RRP12, NFKB2, TIPARP, EXOSC10, AMBRA1, EGR3, CXCL3, ADAM17, TRIB1, PPP1R15A, BTG3, RBM23, CEBPB, SAV1, THOC6, CXCL1, ATF3, MAK, ZNF20, SMC5, EID3, PPP2R2A,
TES, TANK, KLF10, TSC22D2, NUDC, GADD45B, SLC11A2, SOS2, AIRIM, GABRR2, OXTR, RFX2, MED26, OGFRL1, C17orf67, EGR1, NXT1, NFKBIE, HPS5, GCLM, CSRNP1, PPP1R10, KIF9, DEDD2, USP31,
FOSB, NXF1, URB1, CFAP69, GADD45A, LINC01465, UBC, LCA5, MAFF, NSFL1C, NFAT5, NPC1, HSPH1, EIF4A3, STAG1, PPRC1, RPP38-DT, DAGLB, LSMEM1, IER3, CFAP184, ICAM1, CEBPD, GEM, ZBTB21,
DNAJA1, SQSTM1, SPART-AS1, ANKRD42, HERPUD1, CHRNA10, CSF1, GRIK1-AS2, KDSR, ZNF57, CYP1B1, ING1, APBA3, SAP30BP, EIF2AK3, ISM1, DST, UVRAG, DNAJB6, PSMB4, PAWR, SUSD6, DYRK3, BCL6, OSER1,
KCNJ14, GTF2H1, NR2C2AP, TMEM39A, MARCHF5, ZNG1F, RASSF8, WEE1, UIMC1, NEDD9, INTS6, COL8A2, HIVEP1, SPOP, USP53, NFKB1, CXCL2, OTUD7A, RIOK1, FOXD4L1, ZSWIM4, NAF1, GRAMD2B, RAE1, BUD31,
PNLDC1, ZNF143, TCP1, COQ10B, CLCF1, ARC, MFAP1, MED27, IL23A, ARID5B, HCAR1, INPP1, IRAK2, EPOP, ZNF384, ZNF597, ZCCHC8, ZNG1C, PIGV, HYOU1, AHR, ARK2N, AKIRIN2, STIP1, UBAP1,
NFKBIA, FKBP4, FOS, SIK3, TMEM178A, NFKBIB, AMMECR1L, PELO, MYNN, PNPLA8, ZNF670, VPS37C, STAT3, BBC3, MBNL2, TGFBR3, TFE3, RARB, EVA1C, CHMP2B, STPG4, PANX2, RNF114, KLHL21, RNF19B,
PDLIM4, LRCH1, MANF, RGPD6, JUN, SPATA2, POMZP3, YRDC, CTU1, SOD2, ARMC8, FBXO32, FNDC3B, MAST4, MED30, ZNF771, RGPD5, PSMC4, NCOA7, ADM, REPS2, ZFAND5, FAM53C, BIRC2, GNL2,
DNAJB9, FBXO2, ZNF263, ZNG1E, AMIGO2, ARL4A, HSPA4L, LIF, ABCA4, IL4R, SESN2, SLC25A25, CCDC163, ABCF1, WTAP, TRAF3IP2, C17orf107, LYRM4, RNF185, RBMS3, CDC5L, TSHZ2, MAP4K5, KDM6B, DUSP1,
FER, ATG3, HAPSTR1, OSBP, FTH1, ARL17B, DDIT3, BANP, MAPKBP1, LTV1, GPATCH4, CFAP210, CNOT4, ACTN4, PIGA, SOCS5, DDX3X, TRIM47, KLF4, CCDC86, AGO3, FICD, GALNT10, KLK14, RELA,
PXDC1, LPP, CHORDC1, CCDC116, SYVN1, ZSCAN5A, KCTD14, AOC2, AHSA1, KIAA1217, TOR1AIP1, MLF1, TMEM87A, HSPA6, PSTPIP2, TRMT44, SLMAP, PLK2, MRTFA, ACVR2A, PPM1D, SNIP1, TAF1A, TXNL1, ZNF593,
HEXIM1, AMIGO3, PPIF, PTPN2, MEPCE, CLMN, PPFIA1, MAFG, RSRC2, IP6K2, EVC2, PCGF1, NEFH, ANKRD53, GMPPB, FBXL12, HBEGF, RB1, RHEB, ARL8B, FGF18, KLC3, DIPK2A, ZNG1A, PEF1,
SPAG1, TVP23C, C2orf81, JMJD6, MARS1, CCN1, ZNF385C, LONRF3, H2AC18, STK3, NFIB, PSMD3, ST7L, L3MBTL4, NAV2, TRPS1, AFG2B, TBK1, PDCD5, DUS3L, NOP2, ZNF410, H2AC19, CPNE1, FOSL1,
ETV6, BRF2, TBC1D22B, GRAMD2A, JUND, KAT8, UTP18, ACVR1, RFPL3S, DNTTIP1, CDK2AP2, IRF2, RLF, NUFIP1, ZNF473, HYPK, ZNF222, DUSP2, SLC39A1, SLCO3A1, WBP2, PISD, C16orf46, ABHD4, CFAP20,
ABL2, MAGOH, PNO1, FOXO3, HSPA1B, THUMPD2, POLR1C, ARHGAP26, HIPK4, HSPA1A, ZNF812P, SDF2L1, CCNA1, MFSD2A, IL34, TXLNG, ZNF554, SRP19, NEDD4L, HIVEP2, AHI1, HSPA5, BAG3, IFFO2, ZNF653,
DIABLO, PPP1R13L, PSMD7, KLHL15, TMEM185B, GPR75, MYC, ARMC5, PAF1, PNRC1, ZNF844, PRMT1, PCF11, OSMR, UBE2D1, SLC4A1AP, PSME4, APLF, MT2A, RGPD8, SLC43A3, ZRSR2P1, ZNF654, SERPINB8, PALM2AKAP2,
JUNB, GRB7, NOCT, TMEM216, PSMD11, PPP1R12A, SPART, SRXN1, TRIM39, DDX27, ANXA5, RGPD3, PNRC2, PPP1R15B, SLC39A14, ADAMTS4, ARHGEF33, ABI1, SPEN, STX3, GLIPR1, ITPRIP, GPATCH3, ACTG2, ZNF296,
KANSL1, CREB5, USP6, FRS2, TP53BP2, CCDC71L, ITPKC, RCHY1, USP54, ARF4, CNNM4, USP47, SGMS2, MGARP, MNAT1, GPATCH2L, DDX10, ZNG1B, FAS, RBPMS, DNAJC3, SPIDR, DNAAF2, YBX3, SNHG15,
FAM20C, PARD3, SPTY2D1, SPATA2L, ZNF582, BMAL1, SRP68, EFL1, RAB21, TOB2, MCL1, ADCY10, RAB40A, MAP3K8, TXNRD1, CDKL3, RCL1, RAB9A, HSPBP1, SRPRB, TRAF4, GNL3, DNAJC6, MAP1LC3B2, ZNF304,
ZXDB, IPO4, CUL1, TNFRSF10D, TTPAL, CYB5D1, METTL1, ABCF2, AAR2, MICAL2, OVGP1, NSMCE1, BYSL, DCP1A, IER5L, NAIF1, NFATC1, NCK1, ZNF77, RAB5A, RMC1, FGF2, CCDC124, ATF4, SNAI1,
MATCAP2, FRMD6, NOC3L, HAS3, ZFP36, COPS2, FARSA, MICAL3, PILRB, ZNF219, FOXC1, VAPA, SLC9A1, ZBTB43, TEKT3, PATJ, SERP1, GTF2B, SIX4, NSRP1, ZBTB10, CSRP2, SIK2, SAMD4B, SACK1G,
SLC41A1, SLC35B1, CTAGE8, RNF144B, NR4A2, ELL, C11orf91, GCH1, SMN2, PABIR1, RABGEF1, PTGS2, NFASC, GIGYF2, DRAP1, ACTA2, SBNO2, ZNF274, SEMA3C, CRELD2, CHDH, CTAGE4, SMN1, IFT57, RBM11,
TIFA, IL17RB, SYS1, KLHL18, CACYBP, NUP153, LYAR, PPP2CA, GRWD1, SRPRA, HMSD, KLHL2, DFFA, SETMAR, MPZL1, RLIG1, SIRT1, IFNLR1, ZNF34, PHKG2, DLK2, SMG9, ZNF622, MYADM, BAZ1A,
MPP3, PIK3CA, ITGA10, SGK1, GNL1, SNAPC1, CREBRF, UBALD1, SEC24D, RUNX1, GCNA, RASD1, WFDC2, ZFAT, RCE1, KCMF1, GRPEL1, LY6K, ENTREP1, TACSTD2, AVIL, MORF4L2, PQBP1, MIS12, RRP9,
MED19, NFIL3, MED17, HBP1, NNMT, KLHL42, SH3RF1, ATXN7L2, PREP, PPIL4, RBBP8, MT1X, TBC1D23, BCL3, ZNF335, NKD2, SEC61G, PIP5K1A, TJAP1, CIART, UBR4, ZNF543, RND1, YARS1, B9D2,
FBXO30, HIVEP3, SPHK1, NKX3-1, TMEM237, TNFRSF12A, TRIO, PRG2, LEMD3, SP6, PAK1IP1, RHOB, PSMC1, PFDN2, TEX2, CCDC157, SLK, TMEM205, B4GALNT1, INO80D, CCNL1, ZNF140, ZNF574, OSCP1, SMURF1,
DIMT1, OTUD4, CCDC102A, GTF2F2, LZTFL1, PSMD14, YY1AP1, CDKN1A, IRS2, SETX, ZNF713, OVOL2, MAP1LC3B, CALR3, INO80, FAM27B, CNTF, MAP4K3, CFAP96, YJU2, C15orf61, NT5DC3, CD55, E2F6, BHLHE41,
NFKBIZ, PLK3, DDX39A, TPST1, CREB3, BCL2L11, CYP27B1, BCAR3, EDN1, ENKD1, TMTC1, MGST1, SIRPA, SLC35G5, EFCAB6, YTHDC1, TWSG1, NOC4L, ITGA2, HECTD2, TCP10L, HUS1B, PFKFB3, FHIP1A, ETF1,
UCHL3, FAAH2, XKR6, COBLL1, COMMD5, URGCP, UBE2D3, SRGAP1, CCNP, ADRM1, NMT1, ZNF256, NR4A1, USP38, KEAP1, CPNE8, EPPK1, TFG, BLTP3B, EIF1, SMTN, DDX47, EED, ZNF799, ANAPC10,
PUM3, WDR46, GNRH1, GABPB1, ATP6V1C1, LYST, ANKHD1, C3orf52, ZNF547, NGFR, ANKHD1-EIF4EBP3, NOL10, IQCN, SIPA1L1, H2BC21, AMH, CSRP1, NOP16, ACOX3, HDX, ITGB6, CHTOP, DBR1, PIBF1, DTNB,
NR1D1, KCNH3, PSMB2, TSPYL2, NOP58, TCEAL9, JHY, ADAM32, ZNF10, CCDC121, IP6K1, TMEM217, ETS2, PKNOX1, ITGB8, RANGAP1, NAMPTP1, RANBP10, LYG1, PSPN, LATS2, TMEM81, SBDS, PRH1, ZRANB1,
ZP3, APRG1, AFAP1L2, TEAD3, NOTCH4, RIPK2, CRELD1, H1-10, IMMP2L, GTPBP4, IFNGR1, EBNA1BP2, THADA, CMYA5, SEMA4A, TOGARAM1, CSRNP2, JUP, MAFB, TGFB1I1, NIP7, CRTC2, WHAMM, DUSP16, TAF4B,
PINX1, NANS, REL, PLPP5, RRP15, PES1, FKBPL, ADAMTSL4-AS1, H2BC12, ATP6V0B, RAB3GAP1, PDRG1, CYB561, EIF3J, TBX19, DHX34, RHBDF2, LAMA3, KATNA1, NHS, ZNF436, PNP, TWNK, TUSC1, PRPF18,
PSMD12, SHLD2P1, SYNE4, SMNDC1, IRF1, FAM91A1, ADRB2, PLCB1, MED6, DHX29, C17orf100, CXCL16, TNFAIP3, BRMS1L, MAPKAPK2, IL6R, ARHGEF5, ACTN1, SVIL, CSNK1D, COL17A1, STX11, OSBPL9, WTIP, BTBD19,
RBM22, SRFBP1, TMEM138, ZXDA, LAMB3, RELT, KLF6, PDE12, MSRB3, BCCIP, HAP1, QTRT2, MSH4, AATF, SCARF2, ODR4, BATF3, ADK, SERTAD2, SLC36A4, MAPK8IP2, GMEB1, MMADHC, SDC4, BRPF3,
CRYAB, TMEM67, ZNF442, MYLIP, SIAH1, BOC, PLAC8L1, TXNDC11, B4GALT1, SCNN1A, POLR2A, CASP4, KLHL25, NUP98, NRG1, LAMP2, MYO1B, PRRG2, CNN1, MED21, XBP1, SLC3A2, ATF6, ZNF419, TCF7L2,
UBQLNL, PLAA, SARS1, INTU, DKK3, JAG1, NUPR1, KDM2A, DAPK2, KANSL1L, TRAF1, AKR1B1, PMAIP1, ERRFI1, FOXO6, LATS1, BRIX1, FAM86B1, KLF2, HAPLN3, TMEM107, SLC33A1, RRAD, UTP25, SHMT2,
C9orf152, EPC2, RGPD4, PTPRE, FHOD3, DUSP14, ICAM5, JMY, CYLD, UTP14A, WHR1, ATXN7, SFR1, C19orf44, ARIH1, MATN1, IKZF5, TNFAIP2, LRIT3, ARFIP2, PRNP

Low expression (954):
LRRC20, ZBTB14, VOPP1, PAAF1, NHLRC3, MAPK12, DHTKD1, THYN1, EEF2K, PSME3IP1, BTBD8, TMEM143, RMI2, NICN1, RNF170, IFI27L1, RNASET2, GALT, ALDH5A1, NEURL1B, TRIM65, SCCPDH, TMTC4, GALM, GSR,
UROS, RAD51D, TMEM256, BLOC1S1, ZNF280B, ABHD14A, ETFB, TSPAN17, ABHD10, GK5, CIT, MFHAS1, MAN1B1, SAMD13, MAPK9, TFDP2, PHF7, RBFA, SLC66A3, ANK1, RAB26, ERMP1, DIS3L, TMEM44, NAPEPLD,
STAU2, C3orf18, FBXO24, CLDND2, GGACT, CALM3, COG4, ACCS, KAT14, COMMD7, ADD3, TRMT2B, NDRG3, DPH5, C14orf93, CENPI, OSCAR, SLC25A35, CERK, TK1, ROGDI, EIF2AK1, FAABTP, ST3GAL5, SPC24,
ADAM19, PIGX, KATNAL2, XTBD1, CYBC1, KLHL12, RMDN1, PGPEP1, MAP4K2, ADAMTS6, SLC25A15, DHFR2, ZC3H18-DT, DMXL2, BLM, C21orf58, GUSB, ATG10, ZNF445, PMFBP1, QARS, MRGBP, ACOT11, SLC25A40, ITGA4,
PKMYT1, ZDHHC2, TFDP1, STRADB, STK33, SUMF2, TMEM218, TARBP1, POMT1, ANXA9, HDAC10, VPS26B, ATPAF1, ZFY, LPCAT4, C1QTNF6, PPP2R5C, GALNT12, C1QTNF3, FPGT, PTRHD1, GDPD5, PCLAF, GALK1, TIMCC,
ANKS6, NAGA, SPG21, ORAI1, CTPS2, GAMT, MYO1F, SNAPC3, CAMK2G, ADCY7, CIAO2A, DENND10, VPS52, ATP5IF1, E2F2, MAP4K1, TPK1, HMGN3, EXOC3L2, GINS2, FOXRED1, UBL4A, HPS3, QPRT, ATP8A2,
ATP5MC2, GMPR2, DOC2A, FAM217B, BPHL, OSBPL7, ABRAXAS1, VTI1B, TMEM230, USF2, RTCA, SH3KBP1, SH3BP2, LYRM7, MYLK2, SPATA7, POGLUT3, AMT, HJURP, IVD, AKR7A2, HACD4, CMPK2, ALG6, STARD4,
MANBA, PXMP4, NUDT6, FANCF, PPP2R5D, DMAC2L, NECAB3, HECW2, DRP2, BRI3BP, BCAT1, SLC39A11, ERP29, QTMAN, KLHL3, ECI2, CEP57L1, FIG4, CARD11, UNG, CDK1, NID2, TUBGCP5, ERGIC1, TOX2,
ZMYM3, ZNF780A, SLC8A1, TBXAS1, KCNE3, B3GALT4, NTHL1, HDDC3, METAP1D, NSF, C3orf70, ZNF792, GLI1, SEPTIN6, NINJ2, DHFR, GLOD4, MPPE1, TSPAN3, ABCB10, KLHL27, LIMD1, COX18, TRERF1, ST3GAL2,
FABP5, NIPSNAP1, SPATA24, INSC, SRGAP2, ARHGDIG, ARHGAP11A, ATP5PO, C17orf75, OGFOD3, STX16, PEX26, AMACR, QDPR, P2RY1, RNASEH2B, ZWINT, SSX2IP, STX8, TXN2, SCRN3, SLC2A11, RAB37, LRRC45, TACC3,
POLQ, ANP32A, BIVM, PRKN, PIP4K2B, PDE3B, PECR, KCNMB4, VMA22, PABIR2, ZBTB3, FN3KRP, OGG1, DAPK1, SIRT5, TMEM219, GPLD1, RNF187, PRR29, AURKB, TADA2A, DECR1, PBK, AGMAT, E2F1,
SLC2A4RG, PACSIN1, APH1A, COX15, CLNS1A, RNF141, ZNF275, CENPS-CORT, MBLAC2, VIPAS39, ZBED11, LIAS, CD226, GUF1, AQP7, AAMDC, MPP1, MGST2, ALDH6A1, REEP1, GNG2, CYP4V2, PLCB2, ZNF652, IFIT1,
SPATA20, WBP1, KIF18B, IDH1, OSGEP, PRIMPOL, SKA2, BCKDHB, VASH1, PCBD2, LSM4, PLXNC1, IFT80, SNX14, TNNC1, TLE5, OSGEPL1, CRTAP, PCCB, PANK1, NUDT7, SCRN2, ASH2L, DEPDC4, ANAPC5,
SPATA9, CORT, MAP10, PIF1, FERRY3, CLMB, TMEM223, CRPPA, NEIL3, OGDHL, DERA, FAXDC2, BABAM1, TLDC2, MLST8, VSIG10, CDC45, CENPS, CC2D2B, PPP3CA, CCS, LINC03124, DCBLD1, ANAPC13, DYNLL2,
ATP5F1A, PLCL2, PCYT2, BRCA1, GLE1, YBEY, SFXN1, GNRHR2, SPC25, PBLD, NDC80, FUCA2, HDAC1, LDAH, FAM78A, NFU1, IDNK, CAPS, MRI1, DNASE1L1, FDPS, TBC1D14, PPOX, MSH2, DEPDC1,
ZBTB18, TOMM7, CRYL1, TBXA2R, CHAF1A, KRABD2, C8orf44, KIF6, ATG16L2, MYO7B, PRR11, GDPGP1, TRPT1, MKI67, RIMBP3C, SUMO3, ATRAID, NUF2, FAR2, HVCN1, COL24A1, HEATR3, TCF19, MED7, ZNF775,
PDHB, GSTM1, CPLANE2, MCM6, E2F8, KLHDC9, PGAP2, LSM14B, NPEPL1, RHOBTB2, TP53INP1, STRADA, TCN2, UBAC1, SLC35E2B, DOK1, HLTF, ARHGAP11B, NUDT13, TRIM68, RHNO1, HECTD3, NARF, GALNT1, TIPE1,
NNT, SCP2, F8, GCHFR, MIF4GD, TRAPPC6A, NSD2, CPT2, PPP2R3B, F2R, LTK, EXOC4, PARPBP, NHLRC4, RMI1, PIP4K2A, KLRG1, CTNNBIP1, BLMH, CNPY4, TMEM74B, AMDHD2, ACACB, SLC35E3, ANTXR2,
SRR, LHPP, SLC26A6, NEK3, PFN4, CIMIP2A, TCEAL8, SEPSECS, HAUS4, ZDHHC4, SMYD3, ZKSCAN4, ARL6IP5, TMEM9, TBC1D13, ADSS1, HMGN2P42, KIF4A, AMZ2, NUDT3, SHMT1, RUMY1, LAMTOR4, ZFP69, DSN1,
PLAG1, NTAN1, APEH, P2RX7, EIF2D, SPIN2B, LYPLAL1, DDB2, FAM161A, TBCB, COX6B1, ACAP3, GRSF1, GALNT2, GSTK1, ST8SIA4, DNMT3B, PARP4, STAMBPL1, RNF144A, MATCAP1, CAMKK2, SLC35G1, IFFO1, DRC12,
COPG2, LY6E, TRIQK, SARDH, SLF2, SLC35E2A, ISG15, PGP, SH3BGRL, LDLRAD2, IL21R, BRCC3, C1orf220, NUBPL, HEMK1, RWDD3, MPND, DPY19L2, TBC1D9B, CAMKK1, SIRT3, CCDC77, LASP1, HEXA, PHKB,
SAPCD1, HHAT, VPS33B, CNP, HSDL2, TMCC3, ARPIN, MYO18A, SLC27A3, ACSBG1, MELK, PRMT7, CEP68, CARF, IFT25, RUMY2, GSTM4, HYAL1, STX2, DLGAP5, ITGAE, ZNF839, GNPAT, RAD51AP1, ZNF85,
TMEM42, BUB1, STYX, USP18, ASPM, CASP6, IGF2BP3, MYBL2, KLKB1, PITPNM3, NRBP2, COQ5, TMEM254, UHRF1, NMRAL1, HINT2, FDXR, PARVB, MACF1, CNTNAP1, CDCA3, FBXO43, CYB5R5, NUDT1, ITM2C,
VMAC, PHACTR1, TTC3, MICAL1, H4C9, ARHGEF9, VDAC3, GRAMD4, C6orf163, ABCG2, PTPA, BTBD2, SCN9A, TBC1D5, UBE2E3, RUMY4, CES2, OGFOD2, CIBAR1, NLRC3, SMARCAL1, ADAM10, LYL1, IMPACT, SLC44A2,
SYNGR1, TMEM91, ZNF19, LSM10, PEX19, ITPKA, DUSP19, TRPV2, ZNF572, GSTZ1, CD99, RENBP, LDB1, ZFP30, TPGS2, TECR, PEBP1, AMER1, HSD17B8, MSH5-SAPCD1, MFF, RUMY3, MCRS1, NDUFB5, C11orf65,
BIRC5, SGO1, ASB9, SIAE, GDPD1, PIGK, DAB1, LIPA, ZNF737, GBA1LP, PCSK4, SRP9, FAM76A, CTBP1, SPTBN1, KIF26A, DUT, CEP128, TBC1D31, ACTR2, MCMDC2, DNASE2, CEP55, ZNF18, UCP2,
SUCLG2, ATP1A1-AS1, CMBL, GATD3, ANKRD24, CIROZ, P2RX6, GAB3, CHTF18, GSTM2, LIG1, GLT8D1, PCYOX1, NCSTN, EEF1A1, XRCC2, ADAMTS14, THAP8, PEX6, SPIN2A, PAQR8, PYROXD2, ZSCAN30, MSH5, PRADC1,
TMEM120B, XKR8, MTIF2, ACAD10, L2HGDH, LANCL1, TWF2, GPR160, SYNJ2BP, STRIP2, GNAI2, CMKLR1, FCGR2A, ZSCAN2, BIN1, NAP1L4, C1ORF134, DGCR6L, LIN7B, PBX3, ACBD5, ZNF624, HEXIM2, SEPHS1, TBC1D2B,
ANKRD36, BCAS3, FANCA, DCTD, XIAP, RRM2, PCTP, NAT1, CSTF2T, TSPEAR-AS2, THEMIS2, BST1, SNX27, ERI2, VHL, PUDP, ABHD6, EFCAB11, ATP8A1, FSIP2, GRB2, NDUFV1, PDZD11, PTGR3, SUGP2,
KAT2B, NEIL2, APAF1, SANBR, RPA1, TPX2, SC5D, KHK, ZNF273, FAHD2A, CDPF1, CCDC25, PIK3C2B, TMEM94, CENPK, MLLT3, TICRR, PDCL, MARCHF8, MPHOSPH9, SCLT1, FGGY, HPD, MTUS2, ATP1A3,
PROCA1, PRKCB, CLGN, SKIC3, CBFB, HAUS1, C2orf68, AFG1L, GINS1, KDELR3, SOX6, INSIG1, COCH, RALB, PSTPIP1, C17orf58, PEX10, EVL, RETREG3, FIS1, PDXDC1, BUB1B, XRCC1, NT5M, AIFM3,
UPF3A, SMYD4, DBT, TONSL, CD99L2, ATP6AP1L, RTL10, FBXL22, CZIB, DFFB, PYCR2, TRMU, RHOBTB1, PIP4P2, CCDC7, FKBP1A, ARHGAP18, KIF2C, TRIM6-TRIM34, ARPC4-TTLL3, RNF34, SAMHD1, NRROS, PKIA, MAPK3,
CLYBL, CRYZ, MYRIP, KIAA2013, DYSF, STIMATE-MUSTN1, RAD54B, PTP4A3, PMPCA, GIPC3, COG6, CCDC69, TMEM134, PRXL2A, IL11RA, ZBTB37, ATP6V0E2, TBCD, TRIM34, UBTF, HKDC1, ZNF491, ZSWIM7, ADGRA2, NCAPH,
ACP1, FADS2, YPEL1, SKA1, SCARB2, ZNF891, ATP5F1E, KLHL32, IL17D, MTARC1, PAQR4, CCNA2, RASAL3, RAD54L, KIF22, NAA38, RPP25L, DZIP3, EID1, KIF11, THRA, PLCXD1, PAFAH1B2, ARL2BP, FAM117B,
ESCO2, HIGD2A, UTRN, HIF3A, CAPN5, ZNF517, DPY19L4, FOXH1, NCKAP5, TSN, SEPTIN2, ZNF772, ECI1, MXD4, NIN, CPNE3, CD4, FES, TEDC2, RDH5, POLL, ARHGAP12, DNMBP, SNPH, LMNTD2,
H2AZ2, NUDT8, COMMD9, SCD, NDUFB1, ANKRD44, TCEANC2, ZNF573, NME4, WNT10B, ABCA2, AP1S1, TDRKH, RABL6, ZBED8, ZWILCH, ASAH1, FXYD2, PPP1CA, FAM168A, PRXL2B, GNG10, RCOR2, TRAPPC2L, L1CAM,
VPS39, CEP250, FOXM1, FMO5, PLCG1, PEX11G, TACO1, DNPH1, XYLT2, XRCC3, TMEM14A, CENPE, ELOVL6, TBC1D1, KIF20A, NREP, LRRC27, EXOG, SHCBP1, NUDT2, LMNB1, TMEM164, ZC3H7B, DOCK2, CENPO,
SORL1, TTK, BRICD5, ANO8, SLC24A1, SPRY3, FAM149A, ZNF30, TCAIM, PLXNA4, STK25, ZNF726, LYRM9, BTBD6, MTIF3, CCDC183, PSIP1, TMSB4X, ARAP1, EHMT2, C20orf96, PLXND1, TAB1, ARHGAP33, ATP5MJ,
TMEM14B, GLMP, FPGT-TNNI3K, RNFT2
